# FLYWCH1 (FLYWCH-type zinc finger 1)

Organism: Homo sapiens
Source: ChEA3 tissue library, skin
Content: genes co-expressed with the factor in samples of this tissue

Co-expressed genes (300):
TSC22D4, AMDHD2, PLEKHM2, INF2, RNPEPL1, PPP1R37, STK11, CLCN7, USF2, FBXW5, WDR81, CEP170B, CORO1B, CTSD, SBF1, AP5Z1, MAP3K11, WBP2, USP20, DPP7, LZTS2, ZNF316, PPP1R12C, GRN, TMEM259,
TRABD, TOLLIP, CIC, PPP2R5B, PLXNB1, HGS, FAM53B, TLE5, MGAT4B, SCRIB, RAI1, AGPAT2, AGAP3, TNK2, LEMD2, RABL6, HSF1, GRINA, PWWP2B, GNB2, AIFM3, MICAL1, REXO1, MIB2, FHIP2B,
HMG20B, ABTB1, GIT1, DGKQ, EML3, ZNF598, DVL1, ZSWIM8, PARP10, RFNG, FBRS, HS1BP3, STAT6, STARD3, SGSM3, TBC1D9B, UBXN6, RHBDF1, TNFRSF14, MAP2K2, NAPRT, MMP17, SLC38A10, AKT1, ANAPC2,
PFKL, PLXNB2, SCAMP4, EVI5L, RNH1, KIAA0930, CHPF, PLXNA1, HSF4, SLC6A8, ZFTRAF1, ZFPM1, RP11-5A19.5, MROH1, CAPN1, FURIN, FKBP8, OGFR, WDTC1, ABCA2, ATF6B, ZNF205, RNF187, GIPC1, CCDC154,
ARSA, SLC3A2, NAPA, SBNO2, ARAP1, AP5B1, ZNF282, ENGASE, ATP6AP1, PPP1R9B, GPC1, CAMTA2, PPP6R2, GGA1, MED15, SQSTM1, TMCC2, SORBS3, NFKBIL1, TEPSIN, TP53I13, PLA2G6, ATG4B, ABCA7, ADAM15,
MAP3K10, VAT1, SLC4A2, SNRNP70, ARL8A, EPN1, PPP6R1, MFSD12, GAK, NUCB1, PIGQ, GNA11, MAN1B1, CYB561A3, CBX4, MAPRE3, FAM193B, DOCK6, ESRRA, TPRN, NAGLU, CSNK1G2, LGALS3BP, TNRC18, SIN3B,
KLF16, MBD3, OPLAH, ACADS, KIF1C, HDAC10, RAB1B, NFE2L1, WASH3P, PIK3R2, FBXO31, C8orf82, ABR, MICALL2, STXBP2, RETSAT, DNAJB2, NELFB, DYRK1B, MINK1, AKAP17A, SFTPC, USP35, RAB32, PLOD3,
TYK2, GRK2, PPP1R16A, MXD4, ABHD17A, AGRN, ZFYVE27, PEX6, FZR1, PKD1, MARK4, SEPTIN9, ARRDC1, LDLRAP1, WASH7P, PNPLA6, ARPC1B, PTPN23, TRADD, TAFAZZIN, RTN4RL1, BAG6, MAFG, AP2A1, PITPNM1,
STUB1, WHRN, SPATA2L, CORO7, MYO9B, BAHCC1, ACAP3, BAIAP2, PLXNB3, RAB11B, DNASE2, MAPK8IP3, FO538757.1, SCAF1, NR1H2, ZC3H3, MMP14, ZER1, HAGHL, CENPB, LONP1, ITPK1, ATG2A, NSMF, RBCK1,
BSG, BTBD2, SHARPIN, ZNF865, NCK2, SCYL1, LRSAM1, ARHGEF1, CSNK1D, ST3GAL4, MAP7D1, SLC66A2, CNOT12, ADCY6, MKNK2, TOM1, LRP10, MSC, RELA, ARHGDIA, STK11IP, AP2A2, INTS1, MICALL1, SHKBP1,
CTDSP1, CLSTN1, CIZ1, RAD23A, ZBTB45, MLPH, CHMP1A, CCDC61, CC2D1B, RGL2, SELENOO, ERF, CD81, GTPBP2, ZNF777, AXIN1, CYGB, TMEM129, PLEKHH3, RHOT2, RGS12, CC2D1A, ENTPD6, UAP1L1, RTN2,
SLC67A1, ATP6V0C, SSH3, SH3GLB2, SLC12A7, VPS37C, SLC5A10, SREBF2, NPEPL1, STRN4, ATXN7L3, TBC1D17, RNF31, STIM1, TOM1L2, LDB1, KHNYN, GLI4, SLC9A1, GNL1, CLASRP, IL17RC, SPSB3, ARFGAP1, GPAT4
